# DMS153

Organism: Homo sapiens
Source: Harmonizome dataset CCLE Cell Line Gene CNV Profiles
Set type: cell line
Association: gene-cell line associations by copy number variation of gene across cell lines
Measurement: copy number variation by microarray

disease: carcinoma; small cell lung cancer (lung primary) (Cell Line Ontology, CLO_0002796)

High copy number (714):
FPGT-TNNI3K, TNNI3K, PTAFR, RPA2, SMPDL3B, MED18, DNAJC8, ATP5IF1, SESN2, SNORA44, SNORA16A, SNHG12, SNORD99, SNORA61, RAB42, RNU11, TRNAU1AP, TAF12, RCC1, SNHG3, TMEM200B, MECR, YTHDF2, GMEB1, SRSF4,
PTPRU, EPB41, PHACTR4, XKR8, SERINC2, LINC01226, LDC1P, SLC45A1, EYA3, OPRD1, PUM1, NKAIN1, FABP3, HDAC1, LCK, FAM229A, MARCKSL1, TSSK3, BSDC1, DCDC2B, TMEM234, CCDC28B, IQCC, MTMR9LP, EIF3I,
FAM167B, TMEM39B, TXLNA, KPNA6, PEF1, MIR4254, COL16A1, KHDRBS1, ADGRB2, PTP4A2, TINAGL1, TRAPPC3, MAP7D1, HCRTR1, GPR157, SLC2A5, SLC2A7, CA6, ATP11A, MATN1-AS1, MATN1, MIR4420, LAPTM5, SNRNP40, ZCCHC17,
STK40, LSM10, MNMIP1, EVA1B, THRAP3, SPOCD1, ENO1-AS1, ENO1, CSF3R, OSCP1, MRPS15, COL8A2, ADPRS, TEKT2, ZMYND12, RIMKLA, SDC3, SLC9A1, FOXJ3, GUCA2B, GUCA2A, KIAA0319L, NCDN, CLSPN, PSMB2,
TFAP2E, C1orf216, AGO4, AGO1, AGO3, SNORD103C, SNORD103B, SNORD103A, PIGV, SFN, ZDHHC18, FAM76A, IFI6, ARID1A, STX12, PPP1R8, SCARNA1, GPN2, GPATCH3, ZMYM4, NR0B2, NUDC, KDF1, FGR, EDN2,
HIVEP3, THEMIS2, TRNP1, TENT5B, LOC100506801, AMZ1, TTYH3, BRAT1, MIR4648, LFNG, AHDC1, MIR4643, RPS6KA1, MIR1976, HMGN2, FAM43B, MUL1, CAMK2N1, LINC01141, HP1BP3, SH2D5, KIF17, PINK1, DDOST, CTNND2,
EIF4G3, WDTC1, RERE, RPL21P28, GNA12, MIR30C1, MIR30E, ACTB, FSCN1, MIR589, FBXL18, MIR4464, BACH2, LOC644961, VWA5B1, PDIK1L, MTFR1L, LOC646471, SELENON, AUNIP, PAQR7, MIR3917, TRIM63, SLC30A2, LDLRAP1,
STMN1, EXTL1, PAFAH2, SCMH1, MAN1C1, HTR1B, ATP6V0A2, IRAK1BP1, HMGN3-AS1, IQCE, CFAP206, ELOVL4, TTK, PLA2G2C, UBXN10, LRRIQ3, GJA10, LYRM2, AKIRIN2, ORC3, DHDDS, MDN1, LIN28A, SPACA1, NBPF3,
NFYC-AS1, SH3BGRL2, LCA5, SYTL1, CD164L2, MAP3K6, FCN3, TMEM222, GPR3, LOC100129534, CFAP73, SLC8B1, RITA1, DDX54, DRC10, TPCN1, FAM110D, ZNF593, SLFNL1, SLFNL1-AS1, CTPS1, CATSPER4, CNKSR1, SH3BGRL3, CEP85,
CDA, MACO1, KCNQ4, GABRD, RARS2, SLC35A1, PHIP, HMGN3, CASP8AP2, LINC01590, C6orf163, SMIM8, PNRC1, PM20D2, SRSF12, GABRR1, CD52, RRAGD, UBE2J1, UBXN11, CRYBG2, ZNF683, LINC01192, HES5, PRXL2B,
PLCH2, LOC115110, TNFRSF14, PANK4, MMEL1, FNDC10, MIB2, MORN1, TENT5A, CITED4, RIMS3, NFYC, MAP3K7, RER1, PEX10, MYCBP, RRAGC, SSU72, SKI, FAAP20, RASAL1, CYP4A11, CYP4X1, TMEM52, CALML6,
RHCE, TTC34, HTR1E, CGA, ZNF292, TRABD2B, ATAD3A, TMEM240, GJB7, ANKRD6, LINC01621, CFAP74, RNGTT, NDUFS5, MACF1, AKIRIN1, GABRR2, UTS2, VAMP3, PER3, CSMD2-AS1, HMGB4, ZBTB8B, SLC35E2B, TBX18,
MMP23B, CEP162, RIPPLY2, MRAP2, GJA9-MYCBP, GJA9, SNORD50B, SNORD50A, SNHG5, SYNCRIP, SMAD4, PRKCZ, NADK, CYP4B1, CYP4Z2P, CYP4A22, CYP4Z1, PRSS35, FOXD2, FOXD2-AS1, FOXE3, CMPK1, SNX14, SFPQ, LOC148413,
MRPL20, CCNL2, AURKAIP1, MXRA8, TMEM278, ANKRD65, VWA1, ATAD3C, ATAD3B, TNFRSF9, PARK7, ERRFI1, C1orf94, RHBDL2, FNDC5, S100PBP, TSLIG1, NHSL3, ZNF684, YARS1, BCKDHB, SYNC, RBBP4, TAL1, PDZK1IP1,
LINC00853, CYB5R4, STIL, MIR3605, TEX38, EFCAB14-AS1, EFCAB14, FAAHP1, ZBTB8A, ATPAF1, CNR1, RWDD2A, PGM3, NT5E, SNAP91, EIF2B1, DOP1A, CPTP, UBE3D, TAS1R3, DVL1, PUSL1, INTS11, ELAVL4, ACAP3,
ME1, DFFA, CORT, CENPS, CENPS-CORT, TRIM62, AK2, TMEM54, HPCA, AZIN2, RNF223, MMP23A, ZNF362, SKINT1L, SLC5A9, PHC2, ZSCAN20, TMEM69, TOE1, MUTYH, HPDL, KNCN, DMBX1, MKNK1-AS1, MOB3C,
MKNK1, MMACHC, CCDC163, PRDX1, CCDC17, RPS15AP10, NASP, CUL4B, GPBP1L1, NAV3, NSUN4, FAAH, MIR4632, GJB4, GJB5, IBTK, DRAXIN, MAD2L2, FBXO2, FBXO6, DISP3, SOWAHD, RPL39, SNORA69, RNF113A,
NDUFA1, UPF3B, CSMD2, MTOR-AS1, ANGPTL7, UBIAD1, SCNN1D, GJA4, GJB3, BEND5, PPIEL, SNORA55, PABPC4, RNF19B, C1orf159, RBP7, MASP2, TARDBP, CIROZ, HECTD3, UROD, PLOD1, MIIP, ZSWIM5, MFN2,
EXO5, TNFRSF8, KIAA2013, AGTRAP, MTHFR, MIR34A, LINC01342, MIR429, MIR200B, MIR200A, LINC01144, TESK2, AKR1A1, MCTS1, C1GALT1C1, ATP1B4, NKAPP1, TMEM255A, RHOXF1, ZBTB33, CT47A6, CT47A11, CT47A5, CT47A10, CT47A3,
CT47A12, CT47A1, CT47A9, CT47A2, CT47A8, GLUD2, CT47B1, CT47A4, CT47A7, TSPAN1, POMGNT1, LURAP1, UQCRH, RNU6-48P, LRRC41, RAD54L, KLHL27, TNFRSF1B, TPBG, GNB1, FBXO44, MTOR, SRM, EXOSC10, ERBB4,
ZFP69B, SMAP2, ZMYM1, LOC653160, TMEM35B, NMNAT1, PEX14, BMP8A, ZFP69, PGD, CASZ1, MIR5584, TMEM53, MAPK10, EIF2B3, NPPA-AS1, CLCN6, NPPB, NPPA, NTM, TNFRSF18, B3GALT6, TTLL10, SDF4, TNFRSF4,
LAMP2, TMEM201, UBE4B, VPS13D, KIF2C, SNORD46, SNORD38A, SNORD55, SNORD38B, RPS8, BEST4, PLK3, DYNLT4, BTBD19, PTCH2, ZMYM6, TMCO2, ZMPSTE24, LZIC, CTNNBIP1, COL9A2, RNF220, WASF2, C1QTNF12, UBE2J2,
DLGAP3, SMIM12, NKAP, HEYL, HPCAL4, NT5C1A, ARMH1, PPT1, KLF17, DMAP1, ERI3, GTF2H3, LRBA, MIR4255, PIK3CD-AS1, TMPRSS11E, CLSTN1, RLF, MAST2, ZNF724, GRIK3, OXCT2, PPIE, BMP8B, LRRTM4,
PIK3CD, AKAP14, B4GALT2, CCDC24, ATP6V0B, DPH2, IPO13, ARTN, ZC3H12A, MIR5581, MEAF6, CAP1, KANK1, LITATS1, SLC6A9, MED8, HYI, SZT2, AGBL4, COL12A1, C1orf210, TRIT1, MFSD2A, H6PD, HSPA6,
PPIH, CCDC30, YBX1, ZNF691, CLDN19, P3H1, LOC100129924, C1orf50, SVBP, ERMAP, SLC2A1-DT, PTPRF, KDM4A, KDM4A-AS1, CAMTA1, RSPO1, SNIP1, DNALI1, MTF1, C1orf122, MANEAL, YRDC, TMEM125, JADE1, MYCL,
LINC01343, CDC20, ELOVL1, LOC440040, SLC2A1, FCGR2A, EBNA1BP2, CFAP144, EPHA10, GNL2, CDCA8, AIRIM, CFAP57, INPP5B, MIR3659, MPL, COX7A2, TIE1, LOC100506804, CDC50A, MYO6, LOC100129520, ARHGAP36, SENP6, UTP11,
POU3F1, FHL3, ST3GAL3, SF3A3, SPSB1, STK26, RAP2C, GRIA3, FILIP1, FCGR3A, FRMD7, OCRL, APLN, IMPG1, ENOX2, KCNQ5-AS1, DLG2, SMARCA1, SLC25A33, RIMS1, HS6ST2-AS1, MBNL3, OR13H1, SASH3, DCAF12L1,
SH2D1A, STAG2, RAB33A, ZNF280C, SLC25A14, OR2T11, KHDC1L, PABIR2, MIR450B, MIR450A2, MIR450A1, MIR542, MIR424, MIR503HG, MIR503, CCDC160, MIR92A2, MIR363, MIR20B, MIR106A, GPC4, MIR18B, MIR19B2, USP26, TFDP3,
IGSF1, BCORL1, ELF4, AIFM1, ZDHHC9, XPNPEP2, ACTRT1, KCNMB2, DCAF12L2, PRR32, CFHR5, MIR4282, GPR119, RBMX2

Low copy number (1804):
PHACTR1, ABLIM3, MYO15A, WNT7A, NMT2, HDHD5, MIR626, SLC22A5, XRCC6P5, NT5M, DRG2, KLF13, CPNE5, TVP23C, AFAP1-AS1, BCL11B, KCNIP1, OR7E156P, OSBPL10, LOC339166, GOLGA8A, SCARA5, RAB9BP1, XYLB, L3MBTL4,
SCIMP, LOC100130950, MGA, NEDD9, CPZ, GPR78, AFAP1, TSPAN6, MEGF11, CD74, TCOF1, RPS14, ARSI, CAMK2A, CDX1, MYOZ3, RBM22, SMIM3, TVP23C-CDRT4, CKMT1A, AP4M1, FGF1, AFAP1L1, MIR143, MIR145,
IL17B, HMGXB3, TIGD6, SLC26A2, ZNF300, GPX3, PDE6A, ZNF300P1, IRGM, SVIL, ALOX15, DCTN4, SLC36A2, CCDC69, GM2A, TNIP1, PPARGC1A, SLC6A7, SYNPO, C15orf61, IQCH-AS1, SKOR1, CALML4, CLN6, FEM1B,
LOC145837, RPLP1, KIF23, LCTL, PADI1, SLC6A6, ENTREP2, OR51B5, CSF2, RAB11A, ARHGEF37, GRPEL2, CSNK1A1, PCYOX1L, CMIP, IK, DND1, MIR3655, WDR55, NDUFA2, CD14, TMCO6, EIF4EBP3, APBB3, SLC35A4,
SRA1, TAF7, PCDHB2, PCDHB4, SLC25A2, FCHSD1, HDAC3, LOC100505658, RELL2, ARAP3, PCDHGB8P, PCDHB1, PCDHB5, PCDHB17P, PCDHB6, PCDHB18P, PCDHB19P, PCDHB14, PCDHB15, PATJ, HBEGF, SLC4A9, HARS1, HARS2, ZMAT2,
VTRNA1-3, VTRNA1-1, SNAPC5, SNORD16, RPL4, SNORD18A, SNORD18C, SNORD18B, SCARNA14, TIPIN, DIS3L, IGDCC4, IGDCC3, PARP16, MIR4511, DENND4A, CLPX, CILP, PDCD7, SLC36A1, ATOX1, UBAP1L, KBTBD13, SPG21, ANKDD1A,
RASL12, SLC51B, PPIB, SNX22, PIF1, PLEKHO2, ANP32A-IT1, MIR4312, SPESP1, AAGAB, IQCH, MAP2K5, EWSAT1, GLCE, SMAD6, REEP1, MIR4311, CCDC167, CMTR1, RNF8, PIM1, PPIL1, CDC23, KIF20A, REEP2,
WNT8A, FAM53C, ETF1, SNORD63, HSPA9, IGIP, PURA, SNORA74A, SNHG4, RNF145, LOC285629, ECSCR, UBLCP1, PCDHB3, PCDHB7, ANKHD1-EIF4EBP3, ANKHD1, PCDHAC1, PCDHA12, PCDHA13, PCDHAC2, PCDHB16, PCDHB8, VTRNA1-2, ZBED8,
SLU7, MIR3142, PTTG1, C1QTNF2, MIR146A, ADRA1B, FABP6, CIAO2A, SNX1, NR2E3, MIR1233-2, MIR1233-1, NDST1, SLC24A1, DPP8, LSM11, SPARC, G3BP1, THG1L, CLINT1, C5orf52, MTFMT, COA6, HAVCR1, HAVCR2,
TIMD4, GARIN3, MED7, ADPGK-AS1, HCN4, MIR1272, RBPMS2, PPP1R2B, MZB1, SLC23A1, PROB1, SPATA24, MFAP3, CORO2B, MIR629, TLE3, MIR4756, SAP30L, HAND1, MIR3141, MCM7, CARMN, PDGFRB, CSF1R, PPARGC1B,
USP3, MIR4671, TBC1D22B, TMEM217, C6orf89, PCLAF, EGR1, GFRA3, CDC25C, CYSTM1, KDM3B, BRD8, NME5, LOC285626, STING1, DIAPH1, IL12B, PFDN1, PCDHB13, PCDHB12, PCDHB11, CCNJL, TTC1, LINC01132, ZWILCH,
SENP8, HIGD2B, MIR630, GOLGA6B, BBS4, LARP6, THAP10, LINC01354, IRF2BP2, INTS14, NIPAL4, MIR4753, SOX30, HACD3, RBM34, DAPK2, FNDC9, REC114, TBC1D21, INSYN1, CD276, OAZ2, FAM167A, DNAJC18, FAM114A2,
SPRY4, NDFIP1, GNPDA1, RNF14, PCDH1, LOC729080, ANP32A, ITGA11, FREM1, SAXO2, STARD5, TMC3, CFAP161, MEX3B, LINC00593, GABRA6, CNOT8, LOC100507140, BZW1, MIR548AN, MIR549A, PFKFB3, CHRNA5, CHRNA3, CHRNB4,
FAM13B, MYOT, PKD2L2, NPY6RP, CSNK1G1, HNRNPA0, MDGA1, C2CD4B, C2CD4A, USP3-AS1, FBXL22, ADRB2, LACTB, APH1B, PCDHB9, PCDHB10, CXXC5, NOX5, PWWP2A, IQSEC1, MAP2K1, GRAMD2A, ADPGK, HEXA-AS1, HEXA,
TMEM202, LOC285627, SH3TC2, CT62, LRRC49, B3GALNT2, MIR1537, GGPS1, TBCE, MATR3, ARID4B, ITK, MIR3912, STOML1, LOXL1-AS1, NPTN, PAIP2, PCDH12, TSPAN3, RCN2, PIAS1, PAQR5, MAIP1, AOX1, CDH4,
CPEB1, EFL1, LOC283731, ISLR2, ISLR, STRA6, GOLGA6A, GABRB2, IDH3A, FAXDC2, GEMIN5, CEMIP, NUDCD2, CCNG1, NEO1, MIR378E, KIF4B, DNAJA4, SKIC8, CRABP1, HYKK, PSMA4, BCL2A1, MRPL22, ST20-AS1,
ZFAND6, C5orf58, MIR628, PIGB, HTR7P1, KLHL3, MIR874, RARS1, FBLL1, MIR103A1, MIR103B1, PANK3, VPS13C, C5orf46, SPINK14, SPINK7, SPINK6, MGC15885, MIR190A, RPS27L, TPM1, RAB8B, CA12, MIR4462, FBXO38,
HTR4, TRIP4, SCGB3A2, NRG2, PI16, MTCH1, CYFIP2, MAPK13, PIERCE2, HMG20A, LINC00597, LINC00184, CFI, ERO1B, NID1, GNG4, LYST, KCTD18, NPM1, FGF18, LOXL1, TYW5, HEATR1, LGALS8-AS1, DELE1,
LOC645752, SMAD3, SPATS2L, SPDL1, AOX2P, SGO2, IL16, TLNRD1, MESD, MIR4514, CCPG1, NIF3L1, CLK1, PPIL3, ACSBG1, LINC01366, ADAMTS7P1, GOLGA6L10, C15orf40, RAMAC, ABHD17C, WHAMM, FSD2, SCARNA15, CRTC3,
LOC283692, LOC338963, AP3B2, POU4F3, HMMR, ST20, HDDC3, MAN2A2, FES, FURIN, PRC1-AS1, PRC1, MESP1, PEX11A, WDR93, PLIN1, TICRR, CTSH, MORF4L1, RASGRF1, IREB2, ADAMTS7, LINC00927, PIK3R1, TM2D3,
RSL24D1, RAB27A, PYGO1, PRTG, LINC00928, MIR4427, MIR218-2, KCNK1, MAP3K21, KCNMB1, POLR2M, MAPK14, SLC26A8, UNC45A, RCCD1, LOC253044, PCDHGC3, PCDHGC4, PCDHGC5, PKM, BRPF3, MAP10, MAT2B, FAM219B, MPI,
DNAAF4, GABARAPL3, EDC3, CYP1A1, CLK3, HSP90AB4P, SPINK1, LOC729739, CYP11A1, CELF6, SEMA7A, ATP10B, PPCDC, COX5A, RPP25, HEBP1, EDARADD, GLRA1, LOC91450, TBC1D2B, MIR5197, TLX3, TARBP1, GABRA1, LGALS8,
FOXI1, ARID3B, UBL7, UBL7-DT, C2orf69, STMN4, SH2D7, DNAAF4-CCPG1, NMB, LINC00933, WDR73, SEC11A, ZSCAN2, SCAND2P, ALPK3, LINS1, UBE2Q2P1, ALDH1A3, MIR184, ASB7, ANKRD34C, GUSBP15, LOC283693, JAKMIP2, TCERG1,
GPR151, LARS1, NEIL1, GOLGA6D, GOLGA6C, MIR631, MAN2C1, MIR4313, CIMAP1C, DNM1P35, COMMD4, SNX33, CSPG4, IMP3, SNUPN, MIR5094, ARPIN, RBM27, KIF7, TARS3, FAH, LINGO1, RHCG, MIR9-3, MIR9-3HG,
FGD2, SPINK9, SPATA31J1, ZNF280D, GABRG2, ETV7, GCNT3, LRRTM2, STK38, ZNF774, UBE2D2, FAM81A, CBY3, RFX7, MAPK9, TBC1D9B, LTC4S, MIR1229, MGAT4B, SCGB3A1, PARP6, RPS7P5, MAML1, CANX, PXT1,
SRSF3, RAB44, CDKN1A, FOXB1, NGRN, CIB1, TTLL13, SCAMP2, HMHB1, IDH2, STK32A, LINC01139, LMAN1L, ULK3, CPLX3, MIR4513, CSK, PPP2R2B-IT1, SLTM, ARPIN-AP3S2, AP3S2, CNOT6, ASB9P1, PRMT2IP, UACA,
SCAMP5, LOC100507217, MIR4515, TM6SF1, BNC1, HDGFL3, CTDSPL, SLC36A3, ADAM19, BTF3, UTP15, ANKRA2, TMEM174, FOXD1, NLRP2, MIR340, RANBP17, MTR, C15orf32, OR4F15, OR4F6, RPL26L1, LOC100268168, DUSP1, SGCD,
YIPF5, LOC100507472, MINAR1, JAKMIP2-AS1, KCTD16, MTHFS, FBXO22-AS1, FBXO22, ST20-MTHFS, UBE2Q2, PTPN9, SV2B, BLM, MESP2, ANPEP, LOC646938, WWC1, PDE4DIP, DCANP1, TIFAB, MACROH2A1, LINC02900, POLG, CXCL14, RUFY1, EBF1,
BNIP5, RLBP1, GABRP, FANCI, ABHD2, MIR4634, LINC00926, SMAD5-AS1, LOC389332, SFXN1, DRD1, VTRNA2-1, SMAD5, AQP9, BNIP2, ARHGAP26-AS1, MIR3175, SQSTM1, MRNIP, FLT4, MIR3925, NTPCR, GDPGP1, MIR2116, CCNB2,
IQGAP1, ECE1, OR2Y1, FAM174B, SEMA4B, GRXCR2, MIR4713, TIPE3, AP4E1, DCAF13P3, USP50, MINDY2, CYP1A2, CCDC33, ONECUT1, ENC1, GCNT4, HEXB, MIR211, LOC283710, SPATA41, PMCHL2, TMEM171, MIR4804, NKX2-5,
NRXN1, OR4F13P, CPEB4, RNF130, ZNF710, MIR4803, LOC100507387, SNCB, MIR4281, CDHR2, GPRIN1, RNF44, ST8SIA2, CREBRF, SNORA74B, PSTPIP1, GRIA1, USP8, MIR585, FBXW11, SNORD32B, OR2H2, ARL10, KIAA1191, HIGD2A,
NOP16, PROP1, FAM153CP, GMCL2, N4BP3, NHP2, RMND5B, TMED3, PDE8A, SELENOS, SNRPA1, ZCCHC9, GABPB1-IT1, HDC, FAM238C, SAP30L-AS1, NRG4, SIN3A, DTWD1, NMUR2, HNRNPH1, LCP2, PITX1, CAMLG, SEC24A,
MSX2, SLC25A48, IL9, LECT2, C5orf24, DDX46, LOC145783, SPINK5, TGFBI, LINC00847, HEIH, MGAT1, GTF2A2, ZFP62, ZNF879, ZNF354C, ZNF454, MTMR10, CARTPT, TTC23, FAN1, SIL1, LOC100289656, CHD2, RPS23,
MNS1, WHAMMP2, TEX9, PCDHGA8, PCDHGA2, PCDHGA3, PCDHGA1, PCDHGA6, PCDHGA7, PCDHGA4, PCDHGA5, PCDHGB2, PCDHGB1, PCDHGB7, PCDHGB6, PCDHGB5, PCDHGB4, PCDHGA11, PCDHGA12, PCDHGB3, PCDHGA10, PCDHGA9, BOD1, SIPA1L2, XTBD1,
BTNL9, LDHAL6B, NEUROG1, RNF111, SAR1B, MAP1B, SLC24A5, LEO1, CTXN2, MYEF2, PRELID2, SPPL2A, TRPM7, MIR1266, GFM2, NSA2, BCL2L10, ARPP19, TMOD2, EID1, NSMCE3, FAM151B, MTRNR2L2, DHFR, FGF7,
FAM193B, TMED9, B4GALT7, PDLIM7, DDX41, DOK3, PFN3, F12, PRR7, DBN1, TLN2, MIR548AP, CERS3, ANXA6, TNPO1, PTCD2, MRPS27, NSG2, C5orf47, ETFA, TYRO3P, AEN, MIR1179, MIR3529, MIR7-2,
AGBL1-AS1, KLHL25, MIR1276, BNIP1, EFL1P1, FAF2, CLTB, XPR1, CRHBP, AGGF1, ZBED3, SNORA47, S100Z, ERGIC1, F2R, NCRUPAR, LARP1, MIR4638, VPS33B, SIMC1, MIR4712, GABPB1-AS1, OTP, DPYSL3, SLC27A2,
DNM1P46, GRK6, PRR7-AS1, GTF2H2B, SMA4, SERF1A, SERF1B, MIR1262, SMN2, SMN1, PLAC8L1, LINC00930, CATSPER3, MIR4461, TXNDC15, PCBD2, LOC340074, GREM1, SCG5, FLJ16171, SCARNA18, MIR3977, LYSMD4, MCCC2, LRRC28,
AACSP1, RGMA, ATP6AP1L, GLDN, SPINK13, DUBR, ARHGAP11A, LINC00924, LOC285593, STC2, MIR3661, UBE2B, SKP1, TCF7, GAS7, F2RL2, ATP6V0E1, LYSMD2, DUT, CDKL3, ANKRD34B, ADAM10, CPLX2, FAM169A, GNB5,
BHMT, BHMT2, DMGDH, MIR5003, ATOSA, CEP152, SCG3, TMOD3, DMXL2, CMYA5, OR2V1, TENT2, RHOV, GFPT2, JMY, POLK, POC5, HMGCR, LOC644936, SPZ1, SECISBP2L, CHAC1, MEF2A, DLL4, VPS18,
PDLIM4, MIR3936, SLC22A4, SLC34A1, FGFR4, NR3C1, SH3GL3, EIF4E1B, NEURL1B, FCHO2, LINC00052, NTRK3-AS1, MRPS11, MRPL46, DET1, ISG20, FTCDNL1, LOC643201, TRIM41, CHSY1, GATM, AFG2B, WDR41, GADD45A, DIRAS3,
HNRNPAB, PHYKPL, MFGE8, P4HA2, TERB2, PNPLA1, BDP1, NEDD4, TRPC7, SH3PXD2B, TMEM167A, UBTD2, EFCAB9, TRIM52, CLK4, ZNF354A, ZNF354B, ZFP2, LETR1, ARIH1, ACOT12, SPINT1, MAPK6, DISP2, ZFYVE16,
MSH3, THBS4, MIR3936HG, MXD3, PRELID1, RAB24, LMAN2, RGS14, LOC202181, ZNF346, WHAMMP1, UIMC1, PHGR1, PEAK1, ANKRD63, PAK6-AS1, CCDC9B, PAK6, PLCB2, SH3RF2, ZBED3-AS1, SLC28A2, ZP4, HERC2P7, ACP1,
TRIM7, DNM1P41, GOLGA6L5P, HERC2P9, CIB2, LOC729911, MIR147B, SLC30A4, COXFA4L3, GABPB1, BLOC1S6, TBCA, SCAMP1, HK3, GNG12, TSPAN17, CYTOR, HAPLN3, HERC2P10, SIPA1L3, FBXL21P, ANXA2, KGD4, CDK7, CCDC125,
CENPH, TAF9, CCNB1, SLC35F3, NR2F2, MIR1469, JADE2, GRM6, SYNM, ADAMTS2, OR2V2, LPCAT4, NUTM1, EMC4, PPP2CA, SORD, SLC30A5, EMC7, PGBD4, PPP1R14D, MYO5C, TMCO5B, PTTG2, IVD, KNSTRN,
RASGRF2, MRPL42P5, RPUSD2, CHST14, BAHD1, MTX3, DUOX1, DUOXA1, DUOXA2, TRIM69, DUOX2, TM2D1, THBS1, BUB1B, SRP14, SRP14-DT, GABRA5, WHAMMP3, F2RL1, GOLGA8EP, LOC100130331, GOLGA8IP, JMJD7, ALKAL2, ZNF609,
LOC100289673, HMGN2P46, SQOR, TANC1, HSPA4, ZCCHC10, SOWAHA, UQCRQ, GDF9, SHROOM1, LEAP2, PML, PGPEP1L, LINC02915, PWAR1, SNORD115-1, SNORD115-2, SNORD116-8, SNORD116-6, SNORD116-25, SNORD116-27, SNORD116-21, SNORD116-10, SNORD116-12, SNORD116-24,
SNORD116-26, SNORD116-22, SNORD116-23, SNORD116-28, SNORD116-4, SNORD116-1, SNORD116-20, SNORD116-19, SNORD116-18, SNORD116-11, SNORD116-13, SNORD116-15, SNORD116-14, SNORD116-17, SNORD116-16, SNHG14, SNORD64, SNORD107, SNORD108, PWARSN, PWAR5, GALNT10, SNURF, SNORD115-3, NPAP1,
MARVELD2, RAD17, SNORD115-47, SNORD115-42, SNORD115-45, SNORD115-44, SNORD115-41, SNORD115-23, SNORD115-22, SNORD115-25, SNORD115-24, SNORD115-26, SNORD115-28, SNORD115-40, SNORD115-48, SNORD115-37, SNORD115-33, SNORD115-30, PWAR4, SNORD115-34, SNORD115-35, SNORD115-38, SNORD115-39, SNORD115-31, SNORD115-32,
ARRDC4, MIR4714, C5orf15, MIR4801, PDCD6IPP2, ELL3, GOLGA6L7, PIN4P1, XRCC4, SERF2, MIR1282, SERINC4, HYPK, SERF2-C15ORF63, PLA2G4B, JMJD7-PLA2G4B, MIR4310, IL4, CCNI2, IL13, SEPTIN8, NOP10, CHRM3, CHRM5, RPAP1,
LTK, TMCO5A, TSPEAR, MYO5A, EXD1, PGM2, HOMER1, MSRA, RELL1, GCHFR, RAD51-AS1, RMDN3, DNAJC17, ZFYVE19, RAD51, C15orf62, KNL1, COPS2, NDUFAF4P1, MIR4716, SHC4, BTBD1, ZSCAN29, LCMT2, MAPDA,
TUBGCP4, EIF3J, EIF3J-DT, CTDSPL2, EPB42, GPR176, ZNF366, LINC00929, GJD2, TJP1, NELL1, ACTC1, CKMT2, MIR627, SH3YL1, LRRK1, CCNDBP1, TMEM62, ZNF592, SNORD116-5, SNORD116-7, SNORD116-2, SNORD116-9, SNORD116-3, AFF4,
LHFPL2, ATP8B4, UNC5A, TUBGCP5, INO80, SNORD116-29, GOLM2, THOC3, SNORD115-20, GREM2, SNORD115-27, SPATA8, MIR1289-2, CGNL1, IL3, FAM169BP, VDAC1, HAPLN1, PDIA3, CATSPER2P1, WDR76, MFAP1, RASGEF1C, IL5, KIF3A,
SLC12A6, RAD50, CYP19A1, KCTD20, GALK2, NIPA1, OIP5-AS1, CHP1, ANKRD31, NDUFAF1, STARD9, HAUS2, LRRC57, CDAN1, SNAP23, TTBK2, ZNF106, CAPN3, MIR4460, TYRO3, ITPKA, OCIAD2, MAP1A, CCDC32, GPR137B,
SNORA14B, OTUD7A, TOMM20, BMF, FSIP1, MIR3942, SLC28A1, CKMT2-AS1, MAPKBP1, GANC, VPS39, TMEM87A, GRK5, LOC145845, LINC01023, UBR1, ARNT2, IL1RAPL1, RNA5SP411, ACAN, PWRN1, SNORD115-14, SNORD115-16, SNORD115-17, SNORD115-21,
SNORD115-18, SNORD115-19, SNORD115-15, SNORD115-13, CTNNA1, IRF1, KATNBL1, SPRED1, OIP5, NUSAP1, RTF1, TSLIG3B, RASGRP1, LINC02694, MIR4633, ISOC1, NBPF22P, SLC25A46, FBN1, TP53BP1, SLC10A4, CRSP8P, CERT1, TGM7, ACSL6,
CD180, ALDH1A2, ZNF770, MIR4510, MIR4715, HERC2P2, EPB41L4A-AS2, CSNK1A1P1, ANP32AP1, INSYN2B, TLR8-AS1, TLR8, ARAP2, PLA2G4D, UBE3A, TCF12, LINC02167, HDAC11, CDO1, ATG12, TMEM232, WDR72, HERC1, OR4N3P, EDIL3,
ARHGEF28, FRMD5, MINAR2, MCTP2, MYZAP, GCOM1, CCNH, AP3B1, EPB41L4A-AS1, SNORA13, MIR583, LSM3, SLC27A6, XPC, SNORD138, COX7C, GIN1, SLC12A1, RBP3, PEX5, ACSM4, SLC38A7, TMED7, TICAM2, TMED7-TICAM2,
TGM5, HTRA3, TRMT44, FAM227B, STARD4, NSD1, LOC283683, NTRK3, NDN, MKRN3, MIR4508, TSLP, ARHGAP26, SREK1IP1, SHISAL2B, MEIS2, LOC100130700, MAN2A1, PPIP5K2, MACIR, ARL14EPL, NUP210, SSBP2, MIR4280, LINC01554,
GPR150, SPATA9, RFESD, GLRX, ARSK, RHOBTB3, DPH6, CHCHD4, RGMB, RGMB-AS1, REREP3, TMEM161B-DT, GOT2, SPTBN5, PATL2, PCSK1, NREP-AS1, MYO1E, SH3BP4, SLAIN2, HRH2, NLN, UBE2MP1, NIPA2, OCIAD1,
CD163L1, MIR548F3, CENPK, AP3S1, PPWD1, UCHL1, SNORA50A, SNORA46, TRAPPC13, TRIM23, SERINC5, RGS7BP, AQR, NSUN7, LINC00992, FEM1C, CCDC112, ACOX3, SNORD96A, EIF2AK4, MAGEL2, TMEM266, LOC100289230, LOC283914, PGGT1B,
AMH, MIR4321, PLEKHJ1, MIR1227, TRIM36, DCAF4L1, SLC30A9, FAM110C, MIR9-2, MIR9-2HG, LOC146481, PDS5A, NUDT12, LOC401127, SHISA3, LOC100303749, LVRN, DIMT1, LIAS, UGDH, CWH43, PPIP5K1, PHOX2B, CARINH, NWD2,
SETD6, NDRG4, GINS3, GRAMD2B, FNIP1, HINT1, LYRM7, FGD5P1, HTR1A, LIX1, CHRNA9, FEM1A, FAT2, MIR4802, SPG11, TSSK1B, YTHDC2, AVEN, UBE2V2, ERAP1, PAM, LIPC, UBE2Q2P2, CAMK4, TBC1D1,
SKIC3, SGTB, GOLGA6L1, TMEM43, SNCAIP-AS3, NREP, CDIN1, MIR3660, CHD1, LINC00620, SF3A2, SNCAIP, DOT1L, TMEM33, LINGO3, OAZ1, JSRP1, PEAK3, APBA2, SOD3, MCM4, MIR573, ANAPC4, SEPSECS, KIF2A,
WDR19, RPL9, DNAJA2, CKMT1B, RFC1, SLCO4C1, BEND4, PWRN2, PHAX, ALDH7A1, LOC100505841, PGCKA1, ATP1A4, ICE2, FAM81B, TPRXL, SNORD115-43, SNORD115-29, SNORD115-36, SNORD115-11, LNPEP, LOC344967, RIOK2, SIAH1, LOC100507577,
ABCC11, RASA1, B2M, CD59, N4BP1, FAM170A, LOX, SRFBP1, ZAR1, TMEM161B, TRPM1, FRYL, CETN3, CEP120, ADAMTS19, SEMA6A, ABCA4, WDR36, KLF3-AS1, LINC01002, MYO9A, PDE8B, DCP2, LRRC70, ZCCHC4,
PI4K2B, SEPSECS-DT, APOOP5, KLHL5, C5orf63, PRRC1, KLB, NETO2, ERAP2, SLCO6A1, ERBIN, SPMIP10, ZNF474, AKAP13, NFXL1, PCNX2, NIPAL1, RNF180, SMIM20, CAST, SMIM14, FSTL4, HDIP1, UGDH-AS1, RHOH,
GAPT, PLK2, GOLGA8T, MYLK3, ORC6, VPS35, SNX2, POLR3G, MBLAC2, PPIC, PRDM6, TLR6, MIR574, FAM114A1, CYP2E1, IZUMO4, LINC00923, KLF3, TLR10, AP3D1, PLA2G4E, EHD4, GPT2, CTXN3, SLC12A2-DT,
COMMD8, SLC34A2, TTTY5, RBMY2FP, CNOT1, ARRDC3-AS1, ARRDC3, MARCHF3, SNORD115-4, MIR2277, SMIM15, NR2F1, CNGA1, CBLN1, C16orf78, SPOCK1, SNORD95, NFIA, LONP2, SLCO3A1, FTMT, SLC12A2, FBN2, MEF2C, APBB2,
KCNN2, ASIC2, SLIT2-IT1, LYSMD3, CSNK1G3, TLR1, DOCK2, MOB3A, MIR4275, DHX15, SREK1, CORIN, LGI2, GUF1, YIPF7, ADAT3, SCAMP4, ANKRD26P1, RBPJ, SEL1L3, MISP, ABCC12, RACK1, ADAMTS14, PALM,
MIR4745, CNN2, R3HDM4, CYFIP1, DTWD2, CDH8, CFD, ELANE, EPB41L4A, MED16, C17orf75, MIR632, AZU1, PTBP1, MIR3187, PLPPR3, PRTN3, TACC3, TMEM129, SLBP, FAM53A, SH3TC1, HERC2, MKNK2, CSNK1G2-AS1,
BTBD2, FER, PELO, PHKB, PSMD11, CDK5R1, HSD17B4, RAPGEF6, LINC03122, MIR218-1, IPO11, NICOL1, ASPNAT, CDC42SE2, ATP10D, GNPDA2, CHSY3, N4BP2, NR2F1-AS1, SHCBP1, ACTR3BP5, ESM1, GZMA, GZMK, ARHGAP45,
GRIN3B, TMEM259, ABCA7
